Cell type: Inh L3-6 PAX6 LINC01497, allen brain
Species: Homo sapiens
Database: Human Reference Atlas ASCT+B tables
Located in: Primary motor cortex
Organ: allen brain
References: Bakken, Trygve E et al. 2021. “Comparative Cellular Analysis of Motor Cortex in Human, Marmoset and Mouse.” Nature 598 (7879): 111–19. https://doi.org/10.1038/s41586-021-03465-8.; https://doi.org/10.1038/s41586-021-03465-8

Gene markers (2):
RELN PALMD
